Organism: Rattus norvegicus
Source: miEAA, GO Annotations indirect mature

microRNAs (6):
rno-let-7d-5p rno-miR-10b-5p rno-miR-124-3p rno-miR-134-5p rno-miR-206-3p rno-miR-376b-5p

microRNA set: mechanoreceptor differentiation (GO:0042490)
